Organism: Danio rerio
Source: Alliance of Genome Resources disease annotations
Further genes annotated only to more specific terms: 1511
Evidence codes: IEA electronic annotation

Associated genes (1):
- il1b (interleukin 1, beta): implicated via orthology, IEA based on IL1B (Hsa)

Disease: lower respiratory tract disease
A respiratory system disease which involves the lower respiratory tract.
Identifier: DOID:0050161
Parent terms: is a respiratory system disease
Child terms with annotated genes: bronchial disease (860); pleural disease (74); lung disease (1489)
